Organism: Homo sapiens
Source: Harmonizome dataset Reactome Pathways 2014
Set type: pathway

Genes (7):
- CASP10 (caspase 10)
- CASP8 (caspase 8)
- CFLAR (CASP8 and FADD like apoptosis regulator)
- FADD (Fas associated via death domain)
- TNFRSF10A (TNF receptor superfamily member 10a)
- TNFRSF10B (TNF receptor superfamily member 10b)
- TNFSF10 (TNF superfamily member 10)

Gene set: TRAIL signaling
Link: http://www.reactome.org/PathwayBrowser/#/R-HSA-75158
